Organism: Caenorhabditis elegans
Source: Alliance of Genome Resources curated wild-type expression

Genes expressed here (52):
- catp-6 (Cation-transporting ATPase 13A3;Cation-transporting P-type ATPase N-terminal domain-containing protein;putative cation-transporting ATPase catp-6): (Nematoda Life Stage, in situ reporter) PMID:24130856
- ceh-8 (Homeobox domain-containing protein;Homeobox protein ceh-8): (Nematoda Life Stage, in situ reporter) PMID:26497144
- cgef-1 (DH domain-containing protein): (Nematoda Life Stage, in situ reporter) PMID:19540360
- ckb-3 (Putative choline kinase B3): (Nematoda Life Stage, in situ reporter) PMID:26497144
- cki-1 (Cyclin-dependent kinase inhibitor 1): (Nematoda Life Stage, in situ reporter) PMID:9716524
- daf-12 (Nuclear hormone receptor HR3;Nuclear hormone receptor family member daf-12): (Nematoda Life Stage, in situ reporter) PMID:10859169
- dgn-1 (Dystroglycan 1): (Nematoda Life Stage, in situ reporter) PMID:16611689
- dsh-2 (DiSHevelled related): (Nematoda Life Stage, immunohistochemistry) PMID:15907376
- ect-2 (Protein ECT2): (Nematoda Life Stage, in situ reporter) PMID:19540360
- egl-27 (Egg-laying defective protein 27;GATA-type domain-containing protein): (Nematoda Life Stage, in situ reporter) PMID:21177963
- egl-43 (Zinc finger protein egl-43): (Nematoda Life Stage, immunohistochemistry) PMID:10049362
- ehn-3 (Zinc finger protein ehn-3): (Nematoda Life Stage, in situ reporter) PMID:31138122
- F52D2.7 (uncharacterized protein): (Nematoda Life Stage, in situ reporter) PMID:26497144
- fkh-6 (Forkhead transcription factor fkh-6): (Nematoda Life Stage, in situ reporter) PMID:14993191
- gem-1 (MFS domain-containing protein): (Nematoda Life Stage, in situ reporter) PMID:19087963
- gem-4 (Nicotinic receptor-associated protein 1): (Nematoda Life Stage, in situ reporter) PMID:14573470
- gon-14 (HAT C-terminal dimerization domain-containing protein): (Nematoda Life Stage, in situ reporter) PMID:16322520; (Nematoda Life Stage, in situ reporter) PMID:15133127
- gvd-1 (Mediator of RNA polymerase II transcription subunit 21): (Nematoda Life Stage, in situ reporter) PMID:37310364
- hlh-2 (Helix-loop-helix protein hlh-2): (Nematoda Life Stage, in situ reporter) PMID:21784067
- hnd-1 (Hand transcription factor 1): (Nematoda Life Stage, in situ reporter) PMID:12756172
- ife-4 (Eukaryotic translation initiation factor 4E-4): (L1 larva Ce, in situ reporter) PMID:31336098
- inx-14 (Innexin-14): (Nematoda Life Stage, immunohistochemistry) PMID:25195067
- inx-21 (Innexin): (Nematoda Life Stage, immunohistochemistry) PMID:25195067
- inx-22 (Innexin): (Nematoda Life Stage, immunohistochemistry) PMID:25195067
- inx-8 (Innexin-8): (Nematoda Life Stage, immunohistochemistry) PMID:25195067
- inx-9 (Innexin): (Nematoda Life Stage, immunohistochemistry) PMID:25195067
- K03B8.8 (Conserved secreted protein): (Nematoda Life Stage, in situ reporter) PMID:26497144
- lag-2 (Protein lag-2): (L1 larva Ce, in situ reporter) PMID:28648843
- lin-26 (Transcription factor lin-26): (Nematoda Life Stage, in situ reporter) PMID:14732406; (Nematoda Life Stage, immunohistochemistry) PMID:9671593; 1 more
- lin-28 (Protein lin-28): (Nematoda Life Stage, in situ reporter) PMID:30745431
- mcm-4 (DNA replication licensing factor mcm-4): (Nematoda Life Stage, immunohistochemistry) PMID:21146520
- mdf-1 (uncharacterized protein): (Nematoda Life Stage, immunohistochemistry) PMID:18309291
- mdl-1 (Mad-like protein 1): (Nematoda Life Stage, in situ reporter) PMID:9764821
- mig-2 (Ras-related C3 botulinum toxin substrate 1;Signal recognition particle protein): (Nematoda Life Stage, in situ reporter) PMID:9298900
- mig-38 (Abnormal cell migration protein 38): (Nematoda Life Stage, in situ reporter) PMID:22732572
- mig-5 (Segment polarity protein dishevelled homolog mig-5): (Nematoda Life Stage, in situ reporter) PMID:16899238
- mig-6 (Papilin): (Nematoda Life Stage, in situ reporter) PMID:17090602
- mir-237 (ncRNA): (L2 larva Ce, in situ reporter) PMID:16217741; (L3 larva Ce, in situ reporter) PMID:16217741; 1 more
- mir-84 (ncRNA): (L1 larva Ce, in situ reporter) PMID:16217741
- mnp-1 (Matrix non-peptidase homolog 1): (comma embryo Ce, in situ reporter) PMID:18452914; (3-fold embryo Ce, in situ reporter) PMID:18452914; 3 more
- nhr-111 (Nuclear hormone receptor family member nhr-111): (Nematoda Life Stage, in situ reporter) PMID:22690911
- nhr-25 (Nuclear hormone receptor family member nhr-25): (Nematoda Life Stage, immunohistochemistry) PMID:16890160
- pes-1 (Forkhead box protein pes-1): (Nematoda Life Stage, in situ reporter) PMID:23586691; (Nematoda Life Stage, in situ reporter) PMID:26497144; 1 more
- pix-1 (SH3 domain-containing protein): (Nematoda Life Stage, in situ reporter) PMID:19540360
- prps-1 (ribose-phosphate diphosphokinase): (L1 larva Ce, expression assay) PMID:31138122
- R11A5.3 (uncharacterized protein): (Nematoda Life Stage, in situ reporter) PMID:26497144
- sdz-1 (Skn-1 dependent zygotic transcript 1 protein): (Nematoda Life Stage, in situ reporter) PMID:26497144
- swt-3 (Sugar transporter SWEET1): (embryo Ce, RNA in situ) PMID:32550352
- tag-77 (FYVE, RhoGEF and PH domain-containing protein tag-77): (Nematoda Life Stage, in situ reporter) PMID:19540360
- tra-1 (Sex-determining transformer protein 1): (Nematoda Life Stage, immunohistochemistry) PMID:15294864
- unc-39 (Homeobox protein unc-39): (Nematoda Life Stage, in situ reporter) PMID:15282156
- wdr-5.1 (WD repeat-containing protein wdr-5.1): (Nematoda Life Stage, in situ reporter) PMID:17967446

Structure: Z4
Somatic gonad precursor cell
Identifier: WBbt:0004574
Parent terms: is a embryonic cell; is a somatic gonad precursor
